Organism: Sus scrofa
Source: Gene Ontology annotations
Aspect: biological process
Evidence codes: IBA biological aspect of ancestor; IEA electronic annotation

Genes annotated directly (4):
- CNOT6 (CCR4-NOT transcription complex subunit 6): involved in, IBA; IEA
- PAN2 (poly(A) specific ribonuclease subunit PAN2): involved in, IEA; IBA
- PAN3 (poly(A) specific ribonuclease subunit PAN3): involved in, IEA; IBA
- PNLDC1 (PARN like ribonuclease domain containing exonuclease 1): involved in, IBA; IEA

Genes annotated directly: involved in, IBA (7):
- CNOT3 (CCR4-NOT transcription complex subunit 3)
- CNOT9 (CCR4-NOT transcription complex subunit 9)
- NOCT (nocturnin)
- PARN (poly(A)-specific ribonuclease)
- PDE12 (phosphodiesterase 12)
- SAMD4B (sterile alpha motif domain containing 4B)
- ZFP36L1 (ZFP36 ring finger protein like 1)

GO term: nuclear-transcribed mRNA poly(A) tail shortening
Shortening of the poly(A) tail of a nuclear-transcribed mRNA from full length to an oligo(A) length.
Identifier: GO:0000289
Parent terms: is a nuclear-transcribed mRNA catabolic process; part of nuclear-transcribed mRNA catabolic process, deadenylation-dependent decay
